Organism: Homo sapiens
Source: Enrichr library Jensen COMPARTMENTS
Set type: proteins located in a subcellular compartment
Resource: http://compartments.jensenlab.org/

Genes (94):
- ADGRL4 (adhesion G protein-coupled receptor L4)
- ADI1 (acireductone dioxygenase 1)
- ADRA1D (adrenoceptor alpha 1D)
- AFM (afamin)
- AGL (amylo-alpha-1,6-glucosidase and 4-alpha-glucanotransferase)
- AICDA (activation induced cytidine deaminase)
- AKR1C2 (aldo-keto reductase family 1 member C2)
- ANAPC13 (anaphase promoting complex subunit 13)
- CAMKMT (calmodulin-lysine N-methyltransferase)
- CD79A (CD79a molecule)
- CDC5L (cell division cycle 5 like)
- CELA3A (chymotrypsin like elastase 3A)
- CELA3B (chymotrypsin like elastase 3B)
- CFHR1 (complement factor H related 1)
- CLDN2 (claudin 2)
- CLINT1 (clathrin interactor 1)
- COPS5 (COP9 signalosome subunit 5)
- CRYGB (crystallin gamma B)
- CRYGD (crystallin gamma D)
- CRYGS (crystallin gamma S)
- CTNNBL1 (catenin beta like 1)
- CTRL (chymotrypsin like)
- CXCL11 (C-X-C motif chemokine ligand 11)
- DAND5 (DAN domain BMP antagonist family member 5)
- DDX41 (DEAD-box helicase 41)
- DSCR8 (Down syndrome critical region 8)
- EMB (embigin)
- EPHA5 (EPH receptor A5)
- FAM20C (FAM20C golgi associated secretory pathway kinase)
- GCH1 (GTP cyclohydrolase 1)
- GCN1 (GCN1 activator of EIF2AK4)
- GJA8 (gap junction protein alpha 8)
- GLI3 (GLI family zinc finger 3)
- GOLGA2 (golgin A2)
- GOLGB1 (golgin B1)
- GOLPH3 (golgi phosphoprotein 3)
- GPR132 (G protein-coupled receptor 132)
- GSC2 (goosecoid homeobox 2)
- HIP1R (huntingtin interacting protein 1 related)
- HNRNPU (heterogeneous nuclear ribonucleoprotein U)
- INSM1 (INSM transcriptional repressor 1)
- JMJD6 (jumonji domain containing 6, arginine demethylase and lysine hydroxylase)
- KDM5A (lysine demethylase 5A)
- KHDRBS3 (KH RNA binding domain containing, signal transduction associated 3)
- KRT86 (keratin 86)
- LMLN (leishmanolysin like peptidase)
- LRPAP1 (LDL receptor related protein associated protein 1)
- LTV1 (LTV1 ribosome biogenesis factor)
- LYZ (lysozyme)
- MAPK8IP1 (mitogen-activated protein kinase 8 interacting protein 1)
- MAPK8IP2 (mitogen-activated protein kinase 8 interacting protein 2)
- MAS1L (MAS1 proto-oncogene like, G protein-coupled receptor)
- MCU (mitochondrial calcium uniporter)
- MCUB (mitochondrial calcium uniporter dominant negative subunit beta)
- MGAM (maltase-glucoamylase)
- MSX1 (msh homeobox 1)
- MYCBP2 (MYC binding protein 2)
- MYO5A (myosin VA)
- NAGA (alpha-N-acetylgalactosaminidase)
- OAT (ornithine aminotransferase)
- PCBD1 (pterin-4 alpha-carbinolamine dehydratase 1)
- PEBP1 (phosphatidylethanolamine binding protein 1)
- PFN1 (profilin 1)
- PIGA (phosphatidylinositol glycan anchor biosynthesis class A)
- PIGC (phosphatidylinositol glycan anchor biosynthesis class C)
- PIGQ (phosphatidylinositol glycan anchor biosynthesis class Q)
- PPARGC1B (PPARG coactivator 1 beta)
- PPP4R3A (protein phosphatase 4 regulatory subunit 3A)
- PPP4R3B (protein phosphatase 4 regulatory subunit 3B)
- PRDM16 (PR/SET domain 16)
- PTPRD (protein tyrosine phosphatase receptor type D)
- PTPRN (protein tyrosine phosphatase receptor type N)
- PYDC1 (pyrin domain containing 1)
- RAD17 (RAD17 checkpoint clamp loader component)
- RAD51 (RAD51 recombinase)
- RIT1 (Ras like without CAAX 1)
- RPL11 (ribosomal protein L11)
- RPN2 (ribophorin II)
- RPS9 (ribosomal protein S9)
- RTL4 (retrotransposon Gag like 4)
- SEC13 (SEC13 homolog, nuclear pore and COPII component)
- SENP7 (SUMO specific peptidase 7)
- SEPTIN7 (septin 7)
- SFTPD (surfactant protein D)
- SNAI2 (snail family transcriptional repressor 2)
- SP3 (Sp3 transcription factor)
- SPAG1 (sperm associated antigen 1)
- SPRR1B (small proline rich protein 1B)
- STAG1 (STAG1 cohesin complex component)
- STK24 (serine/threonine kinase 24)
- TMEM11 (transmembrane protein 11)
- TNFRSF11A (TNF receptor superfamily member 11a)
- TRIM8 (tripartite motif containing 8)
- TXN2 (thioredoxin 2)

Gene list: Spore wall
